# GTPase inhibitor activity

Organism: Sus scrofa
Source: Gene Ontology annotations
Aspect: molecular function
Evidence codes: IBA biological aspect of ancestor; IEA electronic annotation

Stops, prevents or reduces the activity of any enzyme that catalyzes the hydrolysis of GTP to GDP and orthophosphate.

Genes annotated directly (4):
- DGKI (diacylglycerol kinase iota): enables, IEA
- PDE6D (phosphodiesterase 6D): enables, IEA
- RTKN (rhotekin): enables, IBA; IEA
- SLIT2 (slit guidance ligand 2): enables, IEA

Identifier: GO:0005095
Parent terms: is a enzyme inhibitor activity; is a GTPase regulator activity
